# SPTY2D1

Organism: Homo sapiens
Source: miEAA, NPInter mature

microRNAs (53):
- hsa-miR-505-3p
- hsa-miR-1323
- hsa-miR-4311
- hsa-miR-33a-3p
- hsa-miR-4295
- hsa-miR-301b-3p
- hsa-miR-152-3p
- hsa-miR-17-3p
- hsa-miR-520g-3p
- hsa-miR-548n
- hsa-miR-128-3p
- hsa-miR-4282
- hsa-miR-216a-3p
- hsa-miR-548c-3p
- hsa-miR-520h
- hsa-miR-216b-5p
- hsa-miR-3065-3p
- hsa-miR-545-3p
- hsa-miR-421
- hsa-miR-519a-3p
- hsa-miR-548o-3p
- hsa-miR-578
- hsa-miR-3681-3p
- hsa-miR-148b-3p
- hsa-miR-93-3p
- hsa-miR-519b-3p
- hsa-miR-20b-3p
- hsa-miR-2110
- hsa-miR-106b-3p
- hsa-miR-3666
- hsa-miR-3179
- hsa-miR-526b-3p
- hsa-miR-301a-3p
- hsa-miR-519d-3p
- hsa-miR-20a-3p
- hsa-miR-548l
- hsa-miR-186-3p
- hsa-miR-519c-3p
- hsa-miR-27a-3p
- hsa-miR-130b-3p
- hsa-miR-3148
- hsa-miR-148a-3p
- hsa-miR-570-3p
- hsa-miR-106a-3p
- hsa-miR-643
- hsa-miR-29a-3p
- hsa-miR-551b-3p
- hsa-miR-153-3p
- hsa-miR-29c-3p
- hsa-miR-130a-3p
- hsa-miR-454-3p
- hsa-miR-29b-2-5p
- hsa-miR-27b-3p
